# spinocerebellar ataxia 46

Organism: Danio rerio
Source: Alliance of Genome Resources disease annotations
Evidence codes: IEA electronic annotation

An autosomal dominant cerebellar ataxia that has material basis in heterozygous mutation in the PLD3 gene on chromosome 19q13.

Associated genes (1):
- pld3 (phospholipase D family member 3): implicated via orthology, IEA based on PLD3 (Hsa)

Identifier: DOID:0080288
Synonyms: autosomal dominant spinocerebellar ataxia 46 with sensory axonal neuropathy; PLD3-related condition; SCA46
Parent terms: is a autosomal dominant cerebellar ataxia
